Organism: Homo sapiens
Source: Rat Genome Database disease ontology annotations
Evidence codes: IAGP association of genotype and phenotype

Genes annotated directly (1):
- MT-TV (mitochondrially encoded tRNA valine): IAGP from ClinVar PMID:12056939

Disease: ATAXIA, PROGRESSIVE SEIZURES, MENTAL DETERIORATION, AND HEARING LOSS
Identifier: DOID:9008545
Parent terms: is a cognitive disorder; is a epilepsy; is a Hearing Loss; is a Ataxia
